Cell type: Emergency megakaryocytic stem-like population, Blood
Species: Mus musculus
Database: singleCellBase
Papers: The E3 ubiquitin ligase SPOP controls resolution of systemic inflammation by triggering MYD88 degradation
Tissue: Blood

Markers, PMID 31406379 (6):
- Isg15 (ISG15 ubiquitin-like modifier)
- Pf4 (platelet factor 4)
- Gata1 (GATA binding protein 1)
- Stat1 (signal transducer and activator of transcription 1)
- Isg20 (interferon-stimulated protein)
- Itga2b (integrin alpha 2b)
